Organism: Rattus norvegicus
Source: Rat Genome Database disease ontology annotations
Evidence codes: ISO sequence orthology

Genes annotated directly (1):
- Myl4 (myosin, light chain 4): ISO from OMIM; ISO from ClinVar PMID:16199547

Disease: familial atrial fibrillation 18
A familial atrial fibrillation that has material basis in mutation in the MYL4 gene on chromosome 17q21.32.
Identifier: DOID:0061384
Synonyms: ATFB18; MYL4-related condition
Parent terms: is a familial atrial fibrillation; is a autosomal dominant disease
